GO term: positive regulation of spindle assembly
Species: Sus scrofa
Database: Gene Ontology annotations
Description: Any process that activates or increases the frequency, rate or extent of spindle assembly.
Identifier: GO:1905832
Synonyms: positive regulation of bipolar spindle biosynthesis; positive regulation of bipolar spindle formation; positive regulation of spindle biosynthesis; positive regulation of spindle formation; up regulation of bipolar spindle biosynthesis; up regulation of bipolar spindle formation
Parent terms: is a positive regulation of cytoskeleton organization; is a positive regulation of cell cycle process; is a regulation of spindle assembly; is a positive regulation of organelle assembly
Regulates: positively regulates spindle assembly
Aspect: biological process
Evidence codes: IEA electronic annotation

Genes annotated directly: involved in, IEA (5):
- NUMA1 (nuclear mitotic apparatus protein 1)
- MAPK15 (mitogen-activated protein kinase 15)
- GPSM2 (G protein signaling modulator 2)
- SPAG5 (sperm associated antigen 5)
- DYNC1H1 (dynein cytoplasmic 1 heavy chain 1)
